Organism: Rattus norvegicus
Source: Rat Genome Database disease ontology annotations
Evidence codes: ISO sequence orthology

Genes annotated directly (18):
- Bmp4 (bone morphogenetic protein 4): ISO PMID:16393252
- Ccl20 (C-C motif chemokine ligand 20): ISO PMID:16454813
- Ccr5 (C-C motif chemokine receptor 5): ISO PMID:23490419
- Ccr6 (C-C motif chemokine receptor 6): ISO PMID:16454813
- Cdkn1a (cyclin-dependent kinase inhibitor 1A): ISO PMID:12076323
- Dnmt1 (DNA methyltransferase 1): ISO PMID:22236544
- Dnmt3b (DNA methyltransferase 3 beta): ISO PMID:22236544 | susceptibility, ISO PMID:22236544
- Flg (filaggrin): ISO PMID:28000306
- Il18 (interleukin 18): ISO PMID:17854431
- Il1a (interleukin 1 alpha): treatment, ISO PMID:16476030
- Il2 (interleukin 2): ISO PMID:1666936
- Mir155 (microRNA 155): ISO PMID:29276184; ISO PMID:29813046
- Mir19a (microRNA 19a): ISO PMID:29813046
- Mmp2 (matrix metallopeptidase 2): ISO PMID:22554030
- Tlr2 (toll-like receptor 2): ISO PMID:21544941
- Tlr4 (toll-like receptor 4): ISO PMID:22672741
- Tlr9 (toll-like receptor 9): ISO PMID:22672741
- Tp53 (tumor protein p53): ISO PMID:12120703; ISO PMID:16393253

Shown not to apply (1):
- Il18 : no association, ISO PMID:17854431

Disease: Oral Lichen Planus
Oral lesions accompanying cutaneous lichen planus or often occurring alone. The buccal mucosa, lips, gingivae, floor of the mouth, and palate are usually affected (in a descending order of frequency). Typically, oral lesions consist of radiating white or gray, velvety, threadlike lines, arranged in a reticular pattern, at the intersection of which there may be minute, white, elevated dots or streaks (Wickham's striae). (Jablonski, Illustrated Dictionary of Dentistry)
Identifier: DOID:9003036
Parent terms: is a mouth disease; is a lichen planus
